Gene list: 15987422-Table2
Species: Homo sapiens
Database: Harmonizome dataset GeneSigDB Published Gene Signatures
Study: PMID:15987422
Link: http://genesigdb.org/genesigdb/signaturedetail.jsp?signatureId=15987422-Table2
Set type: PubMedID
Association: gene-PubMedID associations by PubMedID of publication reporting gene signature
Measurement: association by data aggregation

Genes (12):
CLIC4, CXCL12, LOXL2, LTBP2, MYL6, PLAUR, PLOD2, SMAD3, TAGLN, TFPI2, TGFB1, TPM2
